microRNA set: secretion by lung epithelial cell involved in lung growth (GO:0061033)
Species: Homo sapiens
Database: miEAA, GO Annotations indirect mature

microRNAs (46):
hsa-miR-186-3p, hsa-miR-4769-3p, hsa-miR-155-5p, hsa-miR-520a-3p, hsa-miR-516a-3p, hsa-miR-1915-5p, hsa-miR-4421, hsa-miR-502-5p, hsa-miR-373-3p, hsa-miR-520e-3p, hsa-miR-4727-5p, hsa-miR-335-5p, hsa-miR-302e, hsa-miR-6748-3p, hsa-miR-1305, hsa-miR-335-3p, hsa-miR-511-5p, hsa-miR-1283, hsa-miR-607, hsa-miR-5699-3p, hsa-miR-192-3p, hsa-miR-3156-5p, hsa-miR-4705, hsa-miR-20a-5p, hsa-miR-6830-3p,
hsa-miR-3671, hsa-miR-3977, hsa-miR-7705, hsa-miR-216b-5p, hsa-miR-15a-5p, hsa-miR-6817-5p, hsa-miR-6841-3p, hsa-miR-302b-3p, hsa-miR-302d-3p, hsa-miR-4762-5p, hsa-miR-302a-3p, hsa-miR-302c-3p, hsa-miR-520b-3p, hsa-miR-516b-3p, hsa-miR-7152-5p, hsa-miR-520d-3p, hsa-miR-6826-5p, hsa-miR-520c-3p, hsa-miR-7162-5p, hsa-miR-2115-5p, hsa-miR-372-3p
